microRNA set: ACCUUGG
Species: Homo sapiens
Database: miEAA, miRBase Seed family mature

microRNAs (1):
- hsa-miR-6813-3p
